trazodone
Homo sapiens, DrugCentral

Targets (23):
- HTR2A (5-hydroxytryptamine receptor 2A): antagonist; mechanism of action; pKi 7.35; gpcr
- ADRA2A (adrenoceptor alpha 2A): pKi 6.58; gpcr
- ADRA1A (adrenoceptor alpha 1A): pIC50 9.551; gpcr
- ADRA2C (adrenoceptor alpha 2C): pKi 6.81; gpcr
- HTR1D (5-hydroxytryptamine receptor 1D): pKi 6.975; gpcr
- DRD2 (dopamine receptor D2): pKi 5.456; gpcr
- HLA-A (major histocompatibility complex, class I, A): pKd 5.6; unclassified
- DRD1 (dopamine receptor D1): pKi 5.428; gpcr
- SLC6A2 (solute carrier family 6 member 2): pKd 5.07; transporter
- KCNH2 (potassium voltage-gated channel subfamily H member 2): pIC50 5.54; ion channel
- SLC6A4 (solute carrier family 6 member 4): inhibitor; mechanism of action; pKd 6.8; transporter
- SIGMAR1 (sigma receptor chaperone 1): pKi 6.033; membrane receptor
- SLC6A3 (solute carrier family 6 member 3): pKd 5.13; transporter
- DRD4 (dopamine receptor D4): pKi 6.153; gpcr
- DRD3 (dopamine receptor D3): pKi 5.896; gpcr
- HTR7 (5-hydroxytryptamine receptor 7): pKi 5.749; gpcr
- HRH1 (histamine receptor H1): pKi 6.21; gpcr
- HRH2 (histamine receptor H2): pKi 5.483; gpcr
- ADRA1D (adrenoceptor alpha 1D): pKi 7.328; gpcr
- HTR2B (5-hydroxytryptamine receptor 2B): pKi 7.08; gpcr
- HTR2C (5-hydroxytryptamine receptor 2C): antagonist; mechanism of action; pKi 6.65; gpcr
- HTR1A (5-hydroxytryptamine receptor 1A): pKi 7.018; gpcr
- ADRA2B (adrenoceptor alpha 2B): pKi 6.75; gpcr
